# Highly expressed in Fibroblast lymph node

Organism: Rattus norvegicus
Source: miEAA, Cellular miRNAome Highly expressed mature

microRNAs (11):
rno-let-7c-5p, rno-let-7f-5p, rno-miR-100-5p, rno-miR-10a-5p, rno-miR-10b-5p, rno-miR-127-3p, rno-miR-21-5p, rno-miR-22-3p, rno-miR-222-3p, rno-miR-30a-5p, rno-miR-92a-3p
